8-oxo-7,8-dihydroguanosine triphosphate pyrophosphatase activity
Pseudomonas aeruginosa PAO1, Gene Ontology annotations

Catalysis of the reaction: 8-oxo-7,8-dihydroguanosine triphosphate (8-oxo-GTP) + H2O = 8-oxo-7,8-dihydroguanosine diphosphate (8-oxo-GDP) + phosphate. 8-oxo-7,8-dihydroguanosine triphosphate (8-oxo-GTP) is the oxidised form of the free guanine nucleotide and can act as a potent mutagenic substrate for transcription.

Identifier: GO:0008413
Synonyms: 7,8-dihydro-8-oxoguanine-triphosphatase activity; 8-oxo-7,8-dihydroguanine triphosphatase activity; 8-oxo-7,8-dihydroguanosine triphosphatase activity; 8-oxo-GTPase activity
Parent terms: is a nucleoside triphosphate diphosphatase activity
Aspect: molecular function
Evidence codes: IBA biological aspect of ancestor; IEA electronic annotation

Genes annotated directly (1):
- PA4400 (hypothetical protein): enables, IEA; IBA
